# cytoplasmic side of apical plasma membrane

Organism: Canis lupus familiaris
Source: Gene Ontology annotations
Aspect: cellular component
Evidence codes: IBA biological aspect of ancestor; IEA electronic annotation

The leaflet of the apical region of the plasma membrane that faces the cytoplasm, including any protein embedded in, attached to, or peripherally associated with it.

Genes annotated directly (3):
- C2CD2L (C2CD2 like): colocalizes with, IBA; IEA | located in, IEA
- FRMD1 (FERM domain containing 1): located in, IEA
- FRMD6 (FERM domain containing 6): located in, IEA

Identifier: GO:0098592
Parent terms: is a cytoplasmic side of plasma membrane; part of apical plasma membrane
